# Orofaciodigital syndrome 13

Organism: Homo sapiens
Source: Enrichr library Rare Diseases AutoRIF ARCHS4 Predictions
Set type: genes associated with a disease
Resource: https://amp.pharm.mssm.edu/geneshot/

Genes (200):
AC156455.2, AGBL2, AK7, ALG14, AP006285.1, AP006285.2, AP4S1, ARMC3, ATP1A4, C10orf67, C2orf81, C2orf92, C4orf36, C5AR2, CA5A, CA5B, CATIP, CATSPERG, CC2D2A, CCDC122, CCDC146, CCDC150, CCDC157, CCDC30, CCDC40,
CDHR3, CDHR4, CEP112, CEP126, CETN2, CFAP157, CFAP206, CFAP221, CFAP263, CFAP43, CFAP52, CFAP65, CFAP69, CFAP70, CFAP74, CFAP91, CFAP92, CFAP97D1, CHST6, CIBAR2, CIMAP3, CLXN, CNR2, CRX, CTD-2521M24.4,
CTD-2554C21.2, DAW1, DCDC1, DMAC2L, DNAAF1, DNAH12, DNAH2, DNAH3, DNAH6, DNAH7, DNAH9, DNAI1, DNAL1, DNALI1, DRC1, DRC3, DRC7, DRC8, DRC9, DYNC2LI1, DZANK1, ECT2L, EFCAB11, EFCAB12, EFCAB6,
EFHB, EFHC1, ERCC4, FAM221A, FAM227A, FAM81B, FANK1, FBXO48, FHAD1, FOXL2NB, FYB2, GABPB2, GRAMD4P3, GSTO2, GTF2IRD2, HCAR1, HNRNPA1P54, HOATZ, HTN1, HYDIN, IFT22, IFT38, IFT81, IL5RA, INO80C,
INTU, KB-1980E6.2, KIAA2012, LDLRAD1, LHFPL5, LRRC74B, LRTOMT, MCF2L2, MOK, MORN3, MPV17L, MTHFD2P1, MYCBPAP, MYO3B, NCMAP, NEK5, NPFFR1, NPHP1, NWD1, ODAD1, ODF2L, OLA1P3, OPRD1, PAAF1, PCDHA4,
PCDHB1, PCDHGA8, PDE6A, PGBD4, PKD1L2, PLEKHA5, PPIL6, RABL2A, RFX3, RP1-34L19.1, RP11-111M22.2, RP11-15G8.1, RP11-307A17.2, RP11-455G16.1, RP11-467J12.4, RP5-1000K24.2, RSPH1, RSPH10B, RSPH10B2, RSPH3, RSPH4A, SAG, SANBR, SAXO2, SLC14A2,
SNTN, SPATA17, SPATA6L, SPEF2, STK33, STMND1, STPG1, TCF23, TCTN1, TCTN2, TEKT1, TEKT2, TEX9, TIPE1, TMEM212, TMEM213, TMEM232, TMEM67, TMEM68, TOGARAM2, TRIM72, TRIM73, TSLIG3C, TSPAN19, TTLL9,
USHBP1, VWA3B, WDR93, WTIP, XPNPEP3, YWHAQP5, ZBBX, ZBTB25, ZBTB8A, ZBTB8B, ZMYND10, ZNF26, ZNF273, ZNF320, ZNF347, ZNF382, ZNF470, ZNF527, ZNF557, ZNF70, ZNF713, ZNF774, ZNF793, ZNF891, ZNF99
